Organism: Homo sapiens
Source: ChEA3 tissue library, adipose
Content: genes co-expressed with the factor in samples of this tissue

Co-expressed genes (300):
NKIRAS2, FBXO10, MARS2, DOLK, TMX2, PHF23, SLC66A1, MPV17L2, GLRX2, DNAJC11, CYCS, ANKRD9, FASTKD5, TMEM69, NOP2, FAHD1, GRPEL1, ALKBH1, SUPV3L1, PARS2, LARS2, POMGNT1, SLC38A12, RABIF, ALAS1,
COX10, MIEF1, NFS1, UQCC1, DOLPP1, INSIG1, LETM1, LPIN1, MRPS16, TSFM, DDX28, HACD1, YARS2, DNAJA3, PDSS2, MRPL44, APEX2, MSMO1, B3GALT6, MICU1, DPH2, ANO10, PANK1, SCO1, FICD,
OGFOD1, SLC61A1, VANGL1, KLHL25, NSDHL, STARD7, DLAT, ACACA, LANCL2, PLIN2, POLR3B, LONP1, SNPH, COQ2, MKNK2, HARBI1, FRMD8, PITRM1, WSB2, ABCB6, RPP40, ALG2, TALDO1, ABCF1, UFSP1,
CDK5, TIMM22, PDHA1, IDI1, ALDOA, ATP10A, PNPLA3, COA7, KLHL18, SIGMAR1, ACAT2, GFM2, SPINDOC, TP53RK, FCRLB, WDCP, MVD, PINX1, PDHX, DVL2, SMG8, MED20, TP53I3, ALG3, GYS1,
LPCAT3, XXYLT1, ACSS2, SRPRB, OCRL, ADGRB2, SLC2A6, ZNF672, SMG5, RPP25, ACSF2, CIAPIN1, PCYT2, SURF4, PEG10, LGALS12, MAPK8IP2, HSD17B12, RPUSD2, ZSWIM3, HOMEZ, ABHD8, FANCE, DIABLO, DHCR24,
ALDH1B1, LSS, PSMD3, DHCR7, SLC25A1, CA5BP1, TTI1, PRORP, ACOT8, ALG9, DDX31, SESN2, TMEM53, NDUFS1, SARS2, MLF2, ISOC2, NUDT19, TLCD1, HADHA, VPS18, SLC25A13, ATPAF2, RTN4IP1, RAP1GDS1,
UQCRFS1P1, DDX49, SLC39A9, PCCB, SHC1, MAIP1, PSMC4, GATC, TMEM177, XPNPEP1, MPC2, STK39, EI24, ACSL3, MON1A, COA4, CHP1, FADS2, FADS1, ACY1, FBXO46, COMMD5, LRRC41, DHX32, POLD2,
UQCC4, AEN, MTFP1, QRICH2, GXYLT2, ADAMTS12, COQ9, PDSS1, SPHK2, C1QBP, FDPS, C8orf82, HACD3, ATP6V1D, ALG1, EPHB2, BBOX1, EBP, RAB5IF, MKRN2, RBM24, TMX2P1, URB2, FH, DESI1,
CNOT11, NMT1, NDUFS2, DPP3, CISD1, AMBRA1, NIPA2, RRP9, MVK, ACAD8, NR2F6, EXOSC4, TOMM5, PPIL1, MRPS35, AOC2, KLHDC8B, C1orf53, VDAC2, MAPK12, AP3B2, SDHB, MAP6D1, SLC25A22, SLC1A5,
FAR2, TMPRSS5, FAF2, SLC25A11, VAX2, OTUB2, RRP1, UTP11, BCAT2, SCO2, NAIF1, ALG12, AP5S1, MCCC2, AFG3L2, ZBTB42, AKAP5, MRPL37, B3GAT3, NUDT16L1, ENTR1, TEFM, ASS1, PDF, IPPK,
OXSM, ZNF132, HMGCR, PANK3, EMC8, RP1-130H16.18, CKMT2, VPS25, TST, IPO13, STARD4, TRIM5, PIAS4, SNRPN, TRAF4, ZNHIT2, MRPS12, MAD2L1BP, TTLL12, TNFRSF10B, HADHB, URGCP, LRRC47, CASTOR1, SHBG,
HPS6, BCKDHB, SPRTN, CYP51A1, TPI1P2, HSD17B7, SLX9, DDA1, ECE2, GZF1, B9D1, CCDC51, BOLA2, ACTR1A, ARMC6, GTPBP4, HOXB6, MSL3B, UBQLN1, RPS2P32, APTX, PSMB5, BLOC1S4, NCLN, IMMT

Transcription factor: CSRNP2 (cysteine and serine rich nuclear protein 2)
